# Co-transcriptional RNA 3'-End Processing, Cleavage and Polyadenylation Pathway (GO:0180012)

Organism: Homo sapiens
Source: Enrichr library GO Biological Process 2026
Set type: genes annotated to a Gene Ontology biological process
Resource: http://www.geneontology.org/

Genes (14):
CPSF1, CPSF3, CPSF6, CPSF7, CSTF3, NUDT21, PAPOLA, PAPOLG, PCF11, RBBP6, SSU72, TUT1, XRN2, ZCCHC8
